Organism: Bos taurus
Source: Gene Ontology annotations
Aspect: molecular function
Evidence codes: ISS sequence or structural similarity

Genes annotated directly (1):
- ENPP3 (ectonucleotide pyrophosphatase/phosphodiesterase 3): enables, ISS

GO term: bis(5'-adenosyl)-pentaphosphatase activity
Catalysis of the reaction: P1-P6-bis(5'-adenosyl) pentaphosphate + H2O = AMP + adenosine 5'-tetraphosphate.
Identifier: GO:0034432
Synonyms: AP(5)A hydrolase activity; AP-5-A hydrolase activity; AP5A hydrolase activity; Ap5a pyrophosphohydrolase activity; diadenosine 5',5'''-P1,P6-pentaphosphate hydrolase activity
Parent terms: is a pyrophosphatase activity
